GO term: mitotic cell cycle
Species: Drosophila melanogaster
Database: Gene Ontology annotations
Description: Progression through the phases of the mitotic cell cycle, the most common eukaryotic cell cycle, which canonically comprises four successive phases called G1, S, G2, and M and includes replication of the genome and the subsequent segregation of chromosomes into daughter cells. In some variant cell cycles nuclear replication or nuclear division may not be followed by cell division, or G1 and G2 phases may be absent.
Identifier: GO:0000278
Parent terms: is a cell cycle
Child terms with annotated genes: endomitotic cell cycle (11); second mitotic wave involved in compound eye morphogenesis (7); cell cycle comprising mitosis without cytokinesis (20); mitotic cell cycle, embryonic (27); mitotic cell cycle process (300)
Aspect: biological process
Evidence codes: HMP high-throughput mutant phenotype; IBA biological aspect of ancestor; IDA direct assay; IEA electronic annotation; IGI genetic interaction; IMP mutant phenotype; NAS non-traceable author statement; TAS traceable author statement

Genes annotated directly (106):
- alph (alphabet): involved in, IMP PMID:17306545
- AMPKalpha (AMP-activated protein kinase alpha subunit): involved in, IMP PMID:17486097
- APC10 (Anaphase Promoting Complex subunit 10): involved in, HMP PMID:18463163; IBA
- Arp1 (Actin-related protein 1): involved in, HMP PMID:18463163
- awd (abnormal wing discs): involved in, IMP PMID:2175255
- B52 (B52): involved in, HMP PMID:18463163
- Bap55 (Brahma associated protein 55kD): involved in, HMP PMID:18463163
- Brr2 (Brr2 U5 snRNP complex subunit): involved in, HMP PMID:18463163
- CCT6 (Chaperonin containing TCP1 subunit 6): involved in, HMP PMID:18463163
- Cdc16 (Cell division cycle 16): involved in, HMP PMID:18463163
- Cdc27 (Cell division cycle 27): involved in, HMP PMID:18463163
- Cdk7 (Cyclin-dependent kinase 7): involved in, IMP PMID:9450931
- CG11414 (uncharacterized protein): involved in, HMP PMID:18463163
- CG3436 (uncharacterized protein): involved in, HMP PMID:18463163
- chb (chromosome bows): involved in, IMP PMID:10747094; IMP PMID:12034769; IEA
- cher (cheerio): involved in, HMP PMID:18463163
- cid (centromere identifier): involved in, IMP PMID:16839185
- CkIIalpha (casein kinase IIalpha): involved in, HMP PMID:18463163
- Cks85A (Cyclin-dependent kinase subunit 85A): involved in, IMP PMID:16170306; IMP PMID:21827746
- csw (corkscrew): involved in, IMP PMID:17306545; IBA
- Ctf4 (Chromosome transmission fidelity 4): involved in, IMP PMID:21470422; IBA
- CycA (Cyclin A): involved in, IMP PMID:11350926; IEA
- CycB3 (Cyclin B3): involved in, IDA PMID:11369230
- CycJ (Cyclin J): involved in, IMP PMID:11071782
- dap (dacapo): involved in, IMP PMID:17055987
- DCTN1-p150 (Dynactin 1, p150 subunit): involved in, HMP PMID:18463163
- Dhc64C (Dynein heavy chain 64C): involved in, IMP PMID:15569709
- Dis3 (Dis3): involved in, IMP PMID:27029730
- Dlc90F (Dynein light chain 90F): involved in, HMP PMID:18463163
- Dlic (Dynein light intermediate chain): involved in, HMP PMID:18463163
- eff (effete): involved in, IMP PMID:9106658
- eIF3g1 (eukaryotic translation initiation factor 3 subunit g1): involved in, HMP PMID:18463163
- eIF4A (eukaryotic translation initiation factor 4A): involved in, HMP PMID:18463163
- eIF4G1 (eukaryotic translation initiation factor 4G1): involved in, HMP PMID:18463163
- endos (endosulfine): involved in, IMP PMID:21852956
- fbl (fumble): involved in, IMP PMID:11238410
- fs(1)Ya (female sterile (1) Young arrest): involved in, IMP PMID:1986869
- Fs(2)Ket (Female sterile (2) Ketel): involved in, HMP PMID:18463163
- fzy (fizzy): involved in, HMP PMID:18463163
- gammaTub23C (gamma-Tubulin at 23C): involved in, HMP PMID:18463163; IBA
- glu (gluon): involved in, IMP PMID:11267866
- gnu (giant nuclei): involved in, IGI with CycB PMID:11514446; TAS PMID:11514446; IMP PMID:15226379
- Grip128 (Grip128): involved in, IMP PMID:16476773; IBA
- Grip163 (Grip163): involved in, IMP PMID:16476773; IBA
- Grip71 (Grip71): involved in, IMP PMID:16476773; HMP PMID:18463163; IBA
- Grip75 (Grip75): involved in, IMP PMID:16476773; IBA
- Grip84 (Gamma-tubulin ring protein 84): involved in, IMP PMID:16236791; HMP PMID:18463163; IBA
- gwl (greatwall): involved in, IGI with polo PMID:23857770; IMP PMID:23857770
- Hrb87F (Heterogeneous nuclear ribonucleoprotein at 87F): involved in, HMP PMID:18463163
- jub (Ajuba LIM protein): involved in, IMP PMID:21402878
- Klp3A (Kinesin-like protein at 3A): involved in, HMP PMID:18463163
- Klp61F (Kinesin-like protein at 61F): involved in, HMP PMID:18463163
- lark (lark): involved in, HMP PMID:18463163
- Map205 (Microtubule-associated protein 205): involved in, IGI with polo PMID:18832073; IMP PMID:18832073
- MCPH1 (Microcephalin): involved in, IMP PMID:17895363; IBA
- MED22 (Mediator complex subunit 22): involved in, HMP PMID:18463163
- mh (maternal haploid): involved in, IMP PMID:11237467; IMP PMID:25242033
- msps (mini spindles): involved in, HMP PMID:18463163
- mtm (myotubularin): involved in, IMP PMID:17306545
- Mtmr6 (Myotubularin related protein 6): involved in, IMP PMID:17306545
- mts (microtubule star): involved in, IMP PMID:17306545; NAS PMID:33836042; IMP PMID:9004035; IBA
- Myb (Myb oncogene-like): involved in, IMP PMID:12032301; IDA PMID:18316477; IBA
- noi (noisette): involved in, HMP PMID:18463163
- Nup43 (Nucleoporin 43kD): involved in, HMP PMID:18463163
- Orc6 (Origin recognition complex subunit 6): involved in, IMP PMID:19541634
- ord (orientation disruptor): involved in, IMP PMID:1459426
- PolE1 (DNA polymerase epsilon subunit 1): involved in, IMP PMID:22245183
- polo (polo): involved in, HMP PMID:18463163; IGI with Map205 PMID:18832073; IMP PMID:18832073; IMP PMID:3417791
- Polr2I (RNA polymerase II subunit I): involved in, HMP PMID:18463163
- Pp1-87B (Protein phosphatase 1 at 87B): involved in, IMP PMID:1330679
- Pp2A-29B (Protein phosphatase 2A at 29B): involved in, NAS PMID:33836042
- Pp4-19C (Protein phosphatase 19C): involved in, IMP PMID:17306545
- PpD3 (Protein phosphatase D3): involved in, IMP PMID:17306545
- PPP4R2r (Protein phosphatase 4 regulatory subunit 2-related protein): involved in, IMP PMID:17306545
- PpV (Protein phosphatase V): involved in, IMP PMID:17306545
- Prim2 (DNA primase subunit 2): involved in, IMP PMID:11102374
- PTP-ER (Protein tyrosine phosphatase-ERK/Enhancer of Ras1): involved in, IMP PMID:17306545
- Ptp61F (Protein tyrosine phosphatase 61F): involved in, IMP PMID:17306545
- pum (pumilio): involved in, TAS PMID:11858839
- Rae1 (Rae1): involved in, IMP PMID:23788425
- rl (rolled): involved in, IMP PMID:16308331
- Rok (Rho kinase): involved in, IMP PMID:16488869
- RpS3 (Ribosomal protein S3): involved in, HMP PMID:18463163
- Rrp6 (Rrp6): involved in, IMP PMID:19225159
- rump (rumpelstiltskin): involved in, HMP PMID:18463163
- rux (roughex): involved in, IMP PMID:11231149
- san (separation anxiety): involved in, IMP PMID:18801358
- Sbf (SET domain binding factor): involved in, IMP PMID:17306545
- Sf3a1 (Splicing factor 3a subunit 1): involved in, HMP PMID:18463163
- shtd (shattered): involved in, HMP PMID:18463163
- Skp2 (S-phase kinase-associated protein 2): involved in, IMP PMID:21827746
- SkpA (SKP1-related A): involved in, HMP PMID:18463163
- Sld5 (Sld5): involved in, IMP PMID:20709026
- SMC2 (Structural maintenance of chromosomes 2): involved in, HMP PMID:18463163
- SmD2 (Small ribonucleoprotein particle protein SmD2): involved in, HMP PMID:18463163
- SmD3 (Small ribonucleoprotein particle protein SmD3): involved in, HMP PMID:18463163
- ssh (slingshot): involved in, IMP PMID:17306545
- Su(var)205 (Suppressor of variegation 205): involved in, IDA PMID:21966530
- sub (subito): involved in, IMP PMID:11973304
- Syx13 (Syntaxin 13): involved in, IMP PMID:11732848
- tacc (transforming acidic coiled-coil protein): involved in, IMP PMID:10637228
- Top2 (Topoisomerase 2): involved in, TAS PMID:10751154; HMP PMID:18463163
- tws (twins): involved in, IMP PMID:17306545; NAS PMID:33836042
- U2A (U2A): involved in, HMP PMID:18463163
- vtd (verthandi): involved in, IMP PMID:12573216; IMP PMID:25101996
- zld (zelda): involved in, IMP PMID:16525017

Genes annotated directly: involved in, IBA (22):
Haspin, betaTub60D, CG7794, mei-41, asp, t-Grip91, cana, Grip91, t-Grip128, betaTub56D, betaTub65B, alphaTub85E, alphaTub67C, alphaTub84B, dup, tefu, betaTub97EF, t-Grip84, gammaTub37C, alphaTub84D, betaTub85D, cmet

Genes annotated directly: involved in, IEA (8):
- Cap-D2 (CAP-D2 condensin subunit)
- Cul3 (Cullin 3)
- CycB (Cyclin B)
- CycD (Cyclin D)
- CycE (Cyclin E)
- SH3PX1 (SH3 and PX domain containing 1)
- Wee1 (Wee1 kinase)
- Zw10 (Zeste-white 10)

Complexes and other annotated entities (1):
- TWS-protein phosphatase 2A complex: involved in, NAS PMID:33836042

Further genes annotated to more specific terms (283):
Dhc98D, mei-38, Mms19, Cnb, Rab1, mud, DCTN6-p27, CG5921, Bub3, ncd, CG8509, scra, Claspin, RacGAP84C, chic, Nek2, Lis-1, Vhl, Cdc2rk, CG8188, pins, Tctp, ball, CG5498, CG11839,
Nipped-B, Cap-D3, Mad1, Elp2, Hmr, Lam, ph-d, dlg1, Fign, borr, Nnf1a, mus81, luna, shi, vas, Mis12, corto, Cap-H2, rho, JTBR, Mink, Ndc80, Elp5, ph-p, wac,
Tbcd, lok, sls, CG15602, Act42A, Ankle2, vih, Act5C, Sec3, Orc5, Cenp-C, aPKC, Mcm6, sqh, CG5181, Zwilch, Exo84, DCTN2-p50, Cdk2, CG42399, mei-218, Rpn10, wts, spn-E, nbs,
E(z), Sec6, Hus1-like, PolA1, l(2)dtl, BubR1, 14-3-3zeta, pont, cnn, sofe, PolD2, mi, p47, aurA, ctp, Myt1, Septin2, mus101, SMC1, Patronin, prod, CG10177, zip, dgt5, chif,
l(2)gl, Cdk1, AP-2alpha, Chro, E2f1, Invadolysin, Rbf, thr, Cdc45, dgt2, Cap-G, jar, spas, RecQ5, Slbp, Klp10A, dgt6, dgt4, Ptpa, CG44085, His3.3A, Mcm3, Sec5, N, CG12010,
cyst, Fancd2, Syx1A, CG13137, Incenp, PolD3, tsr, pim, Dcr-1, del, Su(var)2-HP2, mad2, Egfr, l(2)gd1, SAK, Aladin, mgr, Mgtor, His3.3B, pav, Septin1, rod, Pu, Dred, Delta,
CG3632, Cdc23, dia, sau, Elp4, Rad17, Arf1, mr, Pkn, SA1, dgt3, CycG, Asx, asl, Rab11, Mps1, feo, Dp, Prm, wake, Cdc7, Ran, PCNA, Sec8, Slik,
CG2104, Rho1, pbl, CG42383, sff, Sse, Fmr1, mst, Nnf1b, twe, Cdk4, mars, Tap42, Pc, grp, CG10336, CG43295, stg, Bub1, mre11, PolE2, Mzt1, Act87E, E2f2, cno,
Act57B, CG32069, mus304, ric8a, CHES-1-like, Ser, sip2, aust, bel, Apc2, CG6051, Synd, kay, Sptz, dpa, neb, Cep135, aurB, Lkb1, Elp3, Rab35, Wdr62, Mnn1, Eb1, sti,
Elp6, insc, Exo70, CG30183, Act79B, Yeti, Kmn1, Sec10, Klp67A, kl-2, spn-A, JMJD5, htt, Asap, Act88F, Spindly, Arl2, btv, Cks30A, DNAlig1, ALiX, Spc25, Rheb, TER94, geminin,
KrT95D, alphaSnap, Sec15, dsh, msd1, barr, Orc2, Psf1, larp, toc, cv-c, Sumo, Cdk8, shrb, wisp, ana2, Psc, Sas-4, Elp1, SMC3, Dsor1, Det, Kat60, msd5, Rca1,
aub, nudE, pnut, tum, Mcm2, Trl, Nuf2, Lhr
